# TEX10

Organism: Homo sapiens
Source: miEAA, NPInter mature

microRNAs (5):
hsa-miR-224-5p, hsa-miR-329-3p, hsa-miR-362-5p, hsa-miR-375-3p, hsa-miR-491-3p
